Organism: Drosophila melanogaster
Source: FlyBase phenotype annotations (phenotypic class, or the anatomical structure affected)

Genes whose perturbation gives this phenotype (13):
- drn (doctor no): drn<1> PMID:36861793
- fkh (fork head): fkh<6> PMID:19463947
- hkb (huckebein): hkb<gurt> PMID:19463947; hkb<2> PMID:19463947
- htl (heartless): htl<117> PMID:9187139; htl<80> PMID:9187139; htl<S1-28> PMID:9187139; 1 more
- jeb (jelly belly): jeb<SH0422>; jeb<-c1> PMID:14523446
- LanB2 (Laminin B2): LanB2<d5A1> PMID:21387145; LanB2<knod> PMID:21387145
- lmd (lame duck): lmd<A388> PMID:11782407
- mbc (myoblast city): mbc<C1> PMID:19463947; mbc<C1> PMID:11546749
- Mef2 (Myocyte enhancer factor 2): Mef2<P544> PMID:7839146
- Mhc (Myosin heavy chain): Mhc<1> PMID:12927543
- mib2 (mind bomb 2): mib2<S2616> PMID:28282454; mib2<S0768> PMID:28282454
- SmD3 (Small ribonucleoprotein particle protein SmD3): SmD3<k09540> PMID:8878684; SmD3<k11803> PMID:8878684; SmD3<lex47> PMID:8878684; 1 more
- Ubx (Ultrabithorax): Ubx<9.22> PMID:19272319

Phenotype: embryonic visceral muscle cell
Muscle cell of a visceral muscle of the embryo.
Identifier: FBbt:00005653
Parent terms: is a visceral muscle cell; part of presumptive embryonic/larval muscle system
